HIF1A (hypoxia inducible factor 1 subunit alpha)
Homo sapiens, ChEA3 tissue library, breast

Content: genes co-expressed with the factor in samples of this tissue

Co-expressed genes (300):
GBE1, CLIC4, SEC23A, TNPO1, SLC38A2, MYOF, SEC24A, PARP4, TEAD1, ATP11B, TMED7, NAMPT, ADAM17, OXSR1, STXBP5, ITGB1, THBS1, DCBLD2, ASAP2, UBE3C, DNMBP, MICAL2, KPNA3, CUL2, RB1,
PKM, OSMR, ACSL4, ADAM10, ITGA5, PICALM, MAN2A1, UBQLN1, PVR, SEC24D, CALU, OTUD4, ITGA3, TBC1D23, MAP4K4, ERO1A, SAMTOR, IARS1, RASA1, WASHC4, ELL2, PDP1, DDX3X, FRMD6, MTMR6,
TRIP12, CHM, TARS1, TRIO, SGMS2, MET, ACTR3, DPY19L1, SLC9A6, TRPC1, NUP58, AHR, ACTR2, SMAD3, SPTLC1, ZBTB38, BACH1, FHIP2A, RAI14, SGPP1, MCFD2, SERPINE1, LARP4, NT5E, HEG1,
DNAJC13, LDLR, PIKFYVE, IPO7, CDC50A, PLOD2, CUL4B, AFF4, AC090094.1, ECPAS, ENO1, TMED7-TICAM2, ATP2B1, CPOX, P4HA1, PALS1, PITRM1, ZFR, KLHL5, LTN1, PGM3, NPC1, IQGAP1, EMC1, TWF1,
WDFY1, NSMAF, EIF4G3, SYNJ2, ZC3H12C, YWHAQ, SEPTIN10, FAT4, COPB1, FAM3C2P, AGFG1, PFKP, CEP170, RAB23, G3BP2, NIBAN2, RECQL, PPP4R1, FNDC3A, MINPP1, TGM2, EPG5, TIPARP, MAPK14, TXNDC5,
TNFRSF10B, ASCC3, GNG12, NAMPTP1, STT3B, STARD4, TMEM245, ANLN, TXNRD1, SMARCAD1, ICE1, LACC1, SPAG9, RC3H2, PTPRG, DNAJC25-GNG10, SRPK1, MGAT2, SLC71A2, FNDC3B, SMARCA5, EDEM1, BBS7, QSOX2, OSBPL8,
USP9X, ABCE1, MSANTD4, KIF5B, PHLDA1, GALNT5, EPHA2, SPCS3, DCAF1, EHBP1, LRRC40, LBR, IGF2R, CAMSAP1, FUBP3, NRP1, LMAN1, AREL1, GCNT1, PGK1, ZHX3, SLC71A1, XRN2, CAB39, AXL,
MCMBP, SOCS4, NEK7, FBXO30, SAMD8, NCEH1, KLHL2, RNF6, PI4K2B, AL109923.1, GALNT2, TICAM2, SLC35B4, PGM2, SNX7, PHLDB2, OTULIN, RLIM, BZW1, NUP205, NCKAP1, ANKRD13C, ZUP1, AJUBA, ARCN1,
PELO, NRBF2, NECTIN3, CLIC1, ERBIN, VAMP3, DHX32, SLC25A46, E2F7, RNGTT, TRAM2, UBA6, FLNB, DYNC1H1, SRGAP2D, BZW1P2, ALS2, NCBP1, PDZD8, PJA2, AGTPBP1, CTNNAL1, ARF4, AP3B1, TPM4,
SLC20A1, TVP23C-CDRT4, TMEM263, EXOC1, SMAD5, OSBPL11, ADAM9, SURF4, NUP153, RP2, GOPC, SPIRE1, SKIC3, RP11-329A14.1, RAB5A, CAV1, RAPGEF2, TGFBR2, ETV1, NFYA, HDLBP, ZFP91, LAMC1, ZFYVE9, PRKCA,
PRNP, KLF3, SSR1, EXT1, CAPN2, DDIT4, POLR2B, LATS2, CDCP1, ZMYM1, CDC42EP3, SLC35D1, ARK2N, ATP11C, ERLIN1, INSIG1, BCL2L2-PABPN1, KLHL4, PDS5A, SACS, ITCH, LYSMD3, DPYD, MAP3K7, TSLIG3A,
RP11-73M18.2, TMED5, LSM12P1, EIF4A1, PPP1R18, MIB1, TMEM123, MTPN, AKAP11, FKTN, CANX, MSN, HMGN4, C5orf24, ABRAXAS2, AZI2, ITGAV, WDR47, SETD7, NFXL1, SMURF2, SUPT16H, SGCB, BLTP3B, PDCD6IP
